microRNA set: UUGGGAA
Species: Homo sapiens
Database: miEAA, miRBase Seed family mature

microRNAs (1):
- hsa-miR-450a-1-3p
